Organism: Rattus norvegicus
Source: Gene Ontology annotations
Aspect: biological process
Further genes annotated only to more specific terms: 369
Evidence codes: IBA biological aspect of ancestor; IDA direct assay; IEA electronic annotation; ISO sequence orthology; ISS sequence or structural similarity

Genes annotated directly (8):
- Fgfr1op2 (FGFR1 oncogene partner 2): involved in, IBA
- Havcr1 (hepatitis A virus cellular receptor 1): acts upstream of or within, ISO | involved in, IDA PMID:18414680
- Inhbb (inhibin subunit beta B): involved in, ISS; IEA; ISO
- Mdk (midkine): involved in, IDA PMID:10683378; IEA; ISO
- Nfix (nuclear factor I X): acts upstream of or within, ISO | involved in, ISO
- Nrp1 (neuropilin 1): involved in, IBA
- Ocm (oncomodulin): involved in, IDA PMID:16699509
- Tgfb1 (transforming growth factor, beta 1): involved in, ISS; IEA; ISO

Genes annotated directly: acts upstream of or within, ISO (58):
- Cd2ap (CD2-associated protein)
- Map2k4 (mitogen activated protein kinase kinase 4)
- Naglu (N-acetyl-alpha-glucosaminidase)
- Mir16-2 (microRNA 16-2)
- Mrln (myoregulin)
- Itgb6 (integrin subunit beta 6)
- Map2k7 (mitogen activated protein kinase kinase 7)
- Hspa12b (heat shock protein family A (Hsp70) member 12B)
- Mir20a (microRNA 20a)
- Nr3c1 (nuclear receptor subfamily 3, group C, member 1)
- Comt (catechol-O-methyltransferase)
- Prr33 (proline rich 33)
- Slc1a3 (solute carrier family 1 member 3)
- C2h1orf54 (similar to human chromosome 1 open reading frame 54)
- Nmnat3 (nicotinamide nucleotide adenylyltransferase 3)
- Nmnat1 (nicotinamide nucleotide adenylyltransferase 1)
- Il1rl1 (interleukin 1 receptor-like 1)
- Cuedc2 (CUE domain containing 2)
- Abcg2 (ATP binding cassette subfamily G member 2)
- Gpx1 (glutathione peroxidase 1)
- Tmprss4 (transmembrane serine protease 4)
- Il6 (interleukin 6)
- Fosl1 (FOS like 1, AP-1 transcription factor subunit)
- Sulf2 (sulfatase 2)
- Fabp1 (fatty acid binding protein 1)
- Ccl2 (C-C motif chemokine ligand 2)
- Mir451a (microRNA 451a)
- Bax (BCL2 associated X, apoptosis regulator)
- Vash1 (vasohibin 1)
- Gabrb3 (gamma-aminobutyric acid type A receptor subunit beta 3)
- Hmga1 (high mobility group AT-hook 1)
- Il33 (interleukin 33)
- Pate4b (prostate and testis expressed 4B)
- Mir106a (microRNA 106a)
- Mir106b (microRNA 106b)
- Ankrd22 (ankyrin repeat domain 22)
- Grin2c (glutamate ionotropic receptor NMDA type subunit 2C)
- Casp3 (caspase 3)
- Col6a1 (collagen type VI alpha 1 chain)
- Mir20b (microRNA 20b)
- Defb20 (defensin beta 20)
- Nfib (nuclear factor I/B)
- Mir494 (microRNA 494)
- Mir17 (microRNA 17)
- C1qtnf4 (C1q and TNF related 4)
- Slc1a2 (solute carrier family 1 member 2)
- Nfia (nuclear factor I/A)
- Mir26b (microRNA 26b)
- Srsf5 (serine and arginine rich splicing factor 5)
- Wdr83 (WD repeat domain 83)
- Gkn2 (gastrokine 2)
- Fbxw10 (F-box and WD repeat domain containing 10)
- Serpine2 (serpin family E member 2)
- Aurka (aurora kinase A)
- Gli1 (GLI family zinc finger 1)
- Grin2a (glutamate ionotropic receptor NMDA type subunit 2A)
- Mir26a1 (microRNA 26a-1)
- Abhd2 (abhydrolase domain containing 2, acylglycerol lipase)

Genes annotated directly: involved in, ISS; ISO (8):
F2r Itgb4 Klk8 Pdgfa Pdgfb Ripor1 Zfp36 Zfp36l1

Genes annotated directly: involved in, ISO (18):
- Cers2 (ceramide synthase 2)
- Col3a1 (collagen type III alpha 1 chain)
- Ddit3 (DNA-damage inducible transcript 3)
- Dst (dystonin)
- Ednra (endothelin receptor type A)
- Enpp1 (ectonucleotide pyrophosphatase/phosphodiesterase 1)
- F2 (coagulation factor II, thrombin)
- Gja1 (gap junction protein, alpha 1)
- Il17a (interleukin 17A)
- Npr2 (natriuretic peptide receptor 2)
- Odam (odontogenic, ameloblast associated)
- Pax6 (paired box 6)
- Pou5f1 (POU class 5 homeobox 1)
- Reg3b (regenerating family member 3 beta)
- Sox2 (SRY-box transcription factor 2)
- Syt11 (synaptotagmin 11)
- Tgfb2 (transforming growth factor, beta 2)
- Wnt1 (Wnt family member 1)

Genes annotated directly: involved in, IEA; ISO (4):
Reg3g, Zfp36l2, Nppc, Tnc

GO term: response to wounding
Any process that results in a change in state or activity of a cell or an organism (in terms of movement, secretion, enzyme production, gene expression, etc.) as a result of a stimulus indicating damage to the organism.
Identifier: GO:0009611
Synonyms: physiological response to wounding
Parent terms: is a response to stress
Child terms with annotated genes: detection of wounding (1); response to injury involved in regulation of muscle adaptation (2); wound healing (281); response to axon injury (106); inflammatory response to wounding (23)
